# Autosomal dominant non-syndromic sensorineural deafness type DFNA ORPHA:90635

Organism: Homo sapiens
Source: Enrichr library Orphanet Augmented 2021
Set type: genes associated with a disease
Resource: http://www.orphadata.org/

Genes (145):
- ABCC1 (ATP binding cassette subfamily C member 1 (ABCC1 blood group))
- ACTG1 (actin gamma 1)
- ADCY6 (adenylate cyclase 6)
- AGRN (agrin)
- AMOTL2 (angiomotin like 2)
- ARHGAP39 (Rho GTPase activating protein 39)
- ARHGEF16 (Rho guanine nucleotide exchange factor 16)
- ASAP2 (ArfGAP with SH3 domain, ankyrin repeat and PH domain 2)
- ASS1 (argininosuccinate synthase 1)
- BCAR1 (BCAR1 scaffold protein, Cas family member)
- CASKIN2 (CASK interacting protein 2)
- CCDC50 (coiled-coil domain containing 50)
- CCND1 (cyclin D1)
- CD164 (CD164 molecule)
- CD276 (CD276 molecule)
- CDC42BPB (CDC42 binding protein kinase beta)
- CDR2L (cerebellar degeneration related protein 2 like)
- CEACAM16 (CEA cell adhesion molecule 16, tectorial membrane component)
- CEP170B (centrosomal protein 170B)
- CGN (cingulin)
- CLDN12 (claudin 12)
- CNOT12 (CCR4-NOT transcription complex subunit 12)
- COCH (cochlin)
- COL11A2 (collagen type XI alpha 2 chain)
- CRYM (crystallin mu)
- CTNND1 (catenin delta 1)
- CTTN (cortactin)
- DAB2IP (DAB2 interacting protein)
- DAG1 (dystroglycan 1)
- DDAH1 (dimethylarginine dimethylaminohydrolase 1)
- DDR1 (discoidin domain receptor tyrosine kinase 1)
- DIABLO (diablo IAP-binding mitochondrial protein)
- DIAPH3 (diaphanous related formin 3)
- DLG5 (discs large MAGUK scaffold protein 5)
- DMXL2 (Dmx like 2)
- DOCK1 (dedicator of cytokinesis 1)
- DSG2 (desmoglein 2)
- DSP (desmoplakin)
- EGFR (epidermal growth factor receptor)
- ENAH (ENAH actin regulator)
- EPB41L1 (erythrocyte membrane protein band 4.1 like 1)
- EPB41L4B (erythrocyte membrane protein band 4.1 like 4B)
- EPHA2 (EPH receptor A2)
- ERBB2 (erb-b2 receptor tyrosine kinase 2)
- EYA4 (EYA transcriptional coactivator and phosphatase 4)
- FAT1 (FAT atypical cadherin 1)
- FERMT1 (FERM domain containing kindlin 1)
- FKBP9 (FKBP prolyl isomerase 9)
- FLNB (filamin B)
- FRAS1 (Fraser extracellular matrix complex subunit 1)
- GJB2 (gap junction protein beta 2)
- GJB3 (gap junction protein beta 3)
- GJB6 (gap junction protein beta 6)
- GNA11 (G protein subunit alpha 11)
- GNG12 (G protein subunit gamma 12)
- GRHL2 (grainyhead like transcription factor 2)
- GSDME (gasdermin E)
- GTF2IRD1 (GTF2I repeat domain containing 1)
- HDLBP (high density lipoprotein binding protein)
- HOMER2 (homer scaffold protein 2)
- IGSF3 (immunoglobulin superfamily member 3)
- KCNQ4 (potassium voltage-gated channel subfamily Q member 4)
- KCTD3 (potassium channel tetramerization domain containing 3)
- KIAA1217 (KIAA1217)
- KITLG (KIT ligand)
- KRT19 (keratin 19)
- LAMA3 (laminin subunit alpha 3)
- LAMA5 (laminin subunit alpha 5)
- LAMB2 (laminin subunit beta 2)
- LAMC1 (laminin subunit gamma 1)
- LGR4 (leucine rich repeat containing G protein-coupled receptor 4)
- LRIG3 (leucine rich repeats and immunoglobulin like domains 3)
- LRP11 (LDL receptor related protein 11)
- LRP5 (LDL receptor related protein 5)
- MAGI1 (membrane associated guanylate kinase, WW and PDZ domain containing 1)
- MAL2 (mal, T cell differentiation protein 2)
- MCM2 (minichromosome maintenance complex component 2)
- MID1 (midline 1)
- MIR96 (microRNA 96)
- MMP15 (matrix metallopeptidase 15)
- MYH14 (myosin heavy chain 14)
- MYH9 (myosin heavy chain 9)
- MYO1A (myosin IA)
- MYO1B (myosin IB)
- MYO1C (myosin IC)
- MYO5B (myosin VB)
- MYO6 (myosin VI)
- MYO7A (myosin VIIA)
- NCKAP1 (NCK associated protein 1)
- NHSL3 (NHS like 3)
- NR2F2 (nuclear receptor subfamily 2 group F member 2)
- OSBPL2 (oxysterol binding protein like 2)
- P2RX2 (purinergic receptor P2X 2)
- PACSIN3 (protein kinase C and casein kinase substrate in neurons 3)
- PARD3 (par-3 family cell polarity regulator)
- PCGF2 (polycomb group ring finger 2)
- PDE1C (phosphodiesterase 1C)
- PLS1 (plastin 1)
- PLS3 (plastin 3)
- PLXNB1 (plexin B1)
- POU4F3 (POU class 4 homeobox 3)
- PPIC (peptidylprolyl isomerase C)
- PTPN21 (protein tyrosine phosphatase non-receptor type 21)
- PTPRF (protein tyrosine phosphatase receptor type F)
- PTPRQ (protein tyrosine phosphatase receptor type Q)
- PTPRU (protein tyrosine phosphatase receptor type U)
- RAI14 (retinoic acid induced 14)
- RBFOX2 (RNA binding fox-1 homolog 2)
- RHBDF1 (rhomboid 5 homolog 1)
- RHPN2 (rhophilin Rho GTPase binding protein 2)
- RND3 (Rho family GTPase 3)
- RTKN (rhotekin)
- SDC1 (syndecan 1)
- SEMA3F (semaphorin 3F)
- SEZ6L2 (seizure related 6 homolog like 2)
- SH3BP4 (SH3 domain binding protein 4)
- SH3D19 (SH3 domain containing 19)
- SHROOM3 (shroom family member 3)
- SIX1 (SIX homeobox 1)
- SLC17A8 (solute carrier family 17 member 8)
- SLC44A3 (solute carrier family 44 member 3)
- SLC44A4 (solute carrier family 44 member 4)
- SNX7 (sorting nexin 7)
- SOX9 (SRY-box transcription factor 9)
- SPTBN2 (spectrin beta, non-erythrocytic 2)
- SSBP1 (single stranded DNA binding protein 1)
- TANC1 (tetratricopeptide repeat, ankyrin repeat and coiled-coil containing 1)
- TBC1D24 (TBC1 domain family member 24)
- TEAD1 (TEA domain transcription factor 1)
- TEAD3 (TEA domain transcription factor 3)
- TEAD4 (TEA domain transcription factor 4)
- TECTA (tectorin alpha)
- TJP1 (tight junction protein 1)
- TJP2 (tight junction protein 2)
- TMC1 (transmembrane channel like 1)
- TMEM54 (transmembrane protein 54)
- TNC (tenascin C)
- TNFRSF21 (TNF receptor superfamily member 21)
- TOM1L1 (target of myb1 like 1 membrane trafficking protein)
- TRRAP (transformation/transcription domain associated protein)
- UNC13B (unc-13 homolog B)
- VWA1 (von Willebrand factor A domain containing 1)
- WFS1 (wolframin ER transmembrane glycoprotein)
- WWC1 (WW and C2 domain containing 1)
- YAP1 (Yes1 associated transcriptional regulator)
